Organism: Mus musculus
Source: MSigDB 2026.2.Mm, Reactome pathways

Members (50):
Adrm1, Cdc25a, Chek1, Chek2, Csnk1a1, Csnk1e, Cul1, Fbxw11, Gsk3b, Mapk11, Mapk14, Nek11, Plk3, Psma1, Psma2, Psma3, Psma4, Psma5, Psma6, Psma7, Psmb1, Psmb2, Psmb3, Psmb4, Psmb5,
Psmb6, Psmb7, Psmc1, Psmc2, Psmc3, Psmc4, Psmc5, Psmc6, Psmd1, Psmd11, Psmd12, Psmd13, Psmd14, Psmd2, Psmd3, Psmd6, Psmd7, Psmd8, Rbx1, Rps27a, Skp1, Uba52, Uba52rt, Ubb, Ubc

Set: REACTOME_UBIQUITIN_MEDIATED_DEGRADATION_OF_PHOSPHORYLATED_CDC25A
Ubiquitin-Mediated Degradation of Phosphorylated Cdc25A
Exact source: R-MMU-69601
